Organism: Danio rerio
Source: Gene Ontology annotations
Aspect: molecular function
Evidence codes: IEA electronic annotation; ISS sequence or structural similarity

Genes annotated directly (2):
- ptgis (prostaglandin I2 (prostacyclin) synthase): enables, IEA; ISS
- tbxas1 (thromboxane A synthase 1 (platelet)): enables, IEA

GO term: hydroperoxy icosatetraenoate dehydratase activity
A hydroperoxy icosatetraenoate = an oxoicosatetraenoate + H2O.
Identifier: GO:0106256
Parent terms: is a hydro-lyase activity
